microRNA set: Rnf157
Species: Mus musculus
Database: miEAA, miRTarBase mature

microRNAs (10):
mmu-miR-30e-5p mmu-miR-743b-5p mmu-miR-466o-3p mmu-miR-329-3p mmu-miR-466h-3p mmu-miR-3097-5p mmu-miR-466m-3p mmu-miR-362-3p mmu-miR-466f-3p mmu-miR-466i-3p
